# Cri du chat syndrome

Organism: Homo sapiens
Source: Enrichr library Rare Diseases GeneRIF ARCHS4 Predictions
Set type: genes associated with a disease
Resource: https://www.ncbi.nlm.nih.gov/gene/about-generif

Genes (200):
ABL1, ACAP3, ACIN1, ACTN4, ADD1, ADGRL1, AFF4, AGAP1, AKT1, ANAPC2, ANKRD52, AP2B1, AP3D1, APH1A, APP, ARF3, ARHGAP21, ARHGAP35, ARHGEF11, ARHGEF17, ATN1, ATP2A2, ATRN, ATXN2L, ATXN7L3,
B4GALT2, BAG6, BCAR1, BCL9L, BLTP2, BTBD2, CADM4, CAPNS1, CARM1, CCAR2, CDC42BPB, CENPB, CEP170B, CHD3, CHD4, CIC, CLIP2, CNOT12, CPSF7, CSNK1E, CTIF, DAB2IP, DAG1, DDR1, DDX17,
DLST, DNAJC5, DVL1, DVL3, DYNC1H1, DYNC1LI2, DYNLL2, EEF2, EIF4G1, ERF, FAM168A, FAM168B, FBXL19, FSCN1, FUBP3, GANAB, GATAD2A, GBF1, GCN1, GDI1, GIPC1, GIT1, GLYR1, GNA11, GNB1,
GPR107, GTF3C1, HCFC1, HDGF, HDLBP, HIRA, HNRNPL, HNRNPUL1, HNRNPUL2, HNRNPUL2-BSCL2, HTT, HUWE1, ILF3, INPPL1, INTS1, KDM3B, KDM5C, KHSRP, KIF1B, LARP1, LASP1, LLGL1, LMNB2, LSM14B, MAP4,
MEGF8, MGAT4B, MINK1, MLEC, MLLT1, MPRIP, MTA1, MTCL2, MTSS2, NACC1, NCOR2, NDST1, NELFB, NEO1, NFE2L1, NLGN2, NOP9, NUMA1, PAFAH1B1, PBX2, PHF2, PIK3R2, PIP5K1C, PLCG1, PLXNA1,
POLR2A, PPP1R9B, PRKACA, PRKCSH, PRPF19, PRPF8, PRR12, PRRC2A, PRRC2B, PTBP1, PTMS, PTPA, PTPN11, PTPN23, PTPRS, RAB5B, RAD23B, RAI1, RERE, RNF187, SBF1, SCAF1, SCRIB, SCRN1, SEC16A,
SELENON, SENP3, SEPTIN9, SF1, SH3BP5L, SH3PXD2A, SIN3B, SKI, SLC25A23, SLC39A7, SMARCD1, SMG5, SPTAN1, SPTBN1, SRCAP, SREBF2, SRRM2, STRN4, SUPT6H, SYMPK, SYNGAP1, TAF15, TAOK2, TBC1D9B, TCF20,
TEAD1, TIMP2, TMEM63B, TNPO2, TNRC18, TRAF7, TRIM28, TRIO, TRRAP, TTYH3, U2AF2, UBA1, UBR4, UBTF, UPF1, VAV2, WDR82, WIZ, YKT6, YWHAG, ZC3H7B, ZDHHC5, ZMIZ1, ZMIZ2, ZNF664
